Pathway: methylglyoxal degradation I
Species: Mus musculus
Database: MouseCyc, ConsensusPathDB

Genes (3):
Hagh Glo1 Ldhd
